Organism: Mus musculus
Source: Gene Ontology annotations
Aspect: molecular function
Evidence codes: IEA electronic annotation; ISO sequence orthology; ISS sequence or structural similarity

Genes annotated directly (1):
- Samhd1 (SAM domain and HD domain, 1): enables, ISS; IEA; ISO

GO term: dGTP binding
Binding to dGTP, deoxyguanosine triphosphate.
Identifier: GO:0032567
Parent terms: is a guanyl deoxyribonucleotide binding; is a anion binding
